Organism: Canis lupus familiaris
Source: Gene Ontology annotations
Aspect: biological process
Evidence codes: IBA biological aspect of ancestor; IEA electronic annotation

Genes annotated directly (3):
- ATP5F1D (ATP synthase F1 subunit delta): involved in, IEA
- ATPAF2: involved in, IEA
- OXA1L (OXA1L mitochondrial inner membrane protein): involved in, IEA

Genes annotated directly: involved in, IBA; IEA (4):
A0A8I3Q5E4 ATP23 ATPAF1 FMC1

GO term: mitochondrial proton-transporting ATP synthase complex assembly
The aggregation, arrangement and bonding together of a proton-transporting ATP synthase in the mitochondrial inner membrane.
Identifier: GO:0033615
Parent terms: is a mitochondrial respiratory chain complex assembly; is a proton-transporting ATP synthase complex assembly
